Organism: Mus musculus
Source: DoRothEA
Confidence scale: A (highest, curated) to E (lowest, predicted from motifs or co-expression)

Confidence C, negative mode of regulation (5):
Ccna2, Cd247, Dusp1, Fos, Il2

Confidence C, positive mode of regulation (46):
- Plcl2 (phospholipase C-like 2)
- Arid1a (AT-rich interaction domain 1A)
- Pde4b (phosphodiesterase 4B, cAMP specific)
- Pde4a (phosphodiesterase 4A, cAMP specific)
- Gpcpd1 (glycerophosphocholine phosphodiesterase 1)
- Sub1 (SUB1 homolog, transcriptional regulator)
- Prkce (protein kinase C, epsilon)
- Ptprs (protein tyrosine phosphatase receptor type S)
- Usp9x (ubiquitin specific peptidase 9, X chromosome)
- Prkcz (protein kinase C, zeta)
- Hivep2 (human immunodeficiency virus type I enhancer binding protein 2)
- Thada (thyroid adenoma associated)
- Ern1 (endoplasmic reticulum to nucleus signalling 1)
- Rara (retinoic acid receptor, alpha)
- Gata2 (GATA binding protein 2)
- St7 (suppression of tumorigenicity 7)
- Sh3bp5 (SH3-domain binding protein 5 (BTK-associated))
- Tgif1 (TGFB-induced factor homeobox 1)
- Ptma (prothymosin alpha)
- Rreb1 (ras responsive element binding protein 1)
- Creb3l2 (cAMP responsive element binding protein 3-like 2)
- Zdhhc14 (zinc finger, DHHC domain containing 14)
- Nr4a2 (nuclear receptor subfamily 4, group A, member 2)
- Nav2 (neuron navigator 2)
- Fscn1 (fascin actin-bundling protein 1)
- Creb5 (cAMP responsive element binding protein 5)
- Trim69 (tripartite motif-containing 69)
- Arid5b (AT-rich interaction domain 5B)
- Lpcat1 (lysophosphatidylcholine acyltransferase 1)
- Gadd45a (growth arrest and DNA-damage-inducible 45 alpha)
- Atf3 (activating transcription factor 3)
- Sh2b3 (SH2B adaptor protein 3)
- Cd86 (CD86 antigen)
- Snd1 (staphylococcal nuclease and tudor domain containing 1)
- Ptpru (protein tyrosine phosphatase receptor type U)
- Lims1 (LIM and senescent cell antigen-like domains 1)
- Hdac4 (histone deacetylase 4)
- Ube2h (ubiquitin-conjugating enzyme E2H)
- Slc25a25 (solute carrier family 25 (mitochondrial carrier, phosphate carrier), member 25)
- Nfatc1 (nuclear factor of activated T cells, cytoplasmic, calcineurin dependent 1)
- Litaf (LPS-induced TN factor)
- Ptp4a2 (protein tyrosine phosphatase 4a2)
- Cmip (c-Maf inducing protein)
- Esyt2 (extended synaptotagmin-like protein 2)
- Msi2 (musashi RNA-binding protein 2)
- Kdm4c (lysine (K)-specific demethylase 4C)

Transcription factor: Crem (cAMP responsive element modulator)
